Organism: Xenopus tropicalis
Source: Alliance of Genome Resources disease annotations
Evidence codes: IEA electronic annotation

Associated genes (2):
- vars1 (valyl-tRNA synthetase 1): implicated via orthology, IEA based on VAS1 (Sce)
- vars2 (valyl-tRNA synthetase 2, mitochondrial): implicated via orthology, IEA based on VARS2 (Hsa), VAS1 (Sce)

Disease: combined oxidative phosphorylation deficiency 20
A combined oxidative phosphorylation deficiency that has material basis in homozygous or compound heterozygous mutation in the VARS2 gene on chromosome 6p21.33.
Identifier: DOID:0111478
Synonyms: COMBINED OXIDATIVE PHOSPHORYLATION DEFECT TYPE 20; COXPD20; VARS2-RELATED CONDITION; VARS2-RELATED DISORDERS
Parent terms: is a autosomal recessive disease; is a combined oxidative phosphorylation deficiency
